# water channel activity

Organism: Danio rerio
Source: Gene Ontology annotations
Aspect: molecular function
Evidence codes: IBA biological aspect of ancestor; IEA electronic annotation

Enables the energy-independent facilitated diffusion of water through a transmembrane aqueous pore or channel.

Genes annotated directly (4):
- aqp8b (aquaporin 8b): enables, IBA
- aqp10b (aquaporin 10b): enables, IBA
- aqp11 (aquaporin 11): enables, IBA
- aqp4 (aquaporin 4): enables, IEA

Identifier: GO:0015250
Parent terms: is a water transmembrane transporter activity; is a channel activity
